# HEXAMETHONIUM

Organism: Homo sapiens
Source: DGIdb

Targets (4):
- CHRNA2 (cholinergic receptor nicotinic alpha 2 subunit): blocker; GuideToPharmacology
- CHRNA4 (cholinergic receptor nicotinic alpha 4 subunit): blocker; GuideToPharmacology
- CHRNA6 (cholinergic receptor nicotinic alpha 6 subunit): blocker; GuideToPharmacology
- CHRNA3 (cholinergic receptor nicotinic alpha 3 subunit): blocker; GuideToPharmacology
